mmu-miR-326-3p
Mus musculus, DIANA-TarBase v9

Targets supported by HITS-CLIP (14):
- Arrb2 (arrestin, beta 2)
- Atp6v0a1 (ATPase, H+ transporting, lysosomal V0 subunit A1)
- Ccndbp1 (cyclin D-type binding-protein 1)
- Celf2 (CUGBP, Elav-like family member 2)
- Dock10 (dedicator of cytokinesis 10)
- Itgb1 (integrin beta 1 (fibronectin receptor beta))
- Mcm6 (minichromosome maintenance complex component 6)
- Mgat2 (mannoside acetylglucosaminyltransferase 2)
- Mon2 (MON2 homolog, regulator of endosome to Golgi trafficking)
- Qrich1 (glutamine-rich 1)
- Rere (arginine glutamic acid dipeptide (RE) repeats)
- Rptor (regulatory associated protein of MTOR, complex 1)
- Ssh2 (slingshot protein phosphatase 2)
- Tlr4 (toll-like receptor 4)

Targets supported by qCLASH (1):
- Tmem38b (transmembrane protein 38B)
